meninges (part 4 of 4)
Mus musculus, Alliance of Genome Resources curated wild-type expression

Identifier: EMAPA:32660
Parent terms: part of central nervous system
Child terms with annotated genes: spinal cord meninges (141); brain meninges (305); dura mater (31); leptomeninges (74)
Aspect: anatomical structure

Genes expressed here, continued:
- Cd5l: (TS28, RNA in situ) PMID:16602821
- Ahcy: (TS22, RNA in situ) PMID:14681479
- Gpr88 (G-protein coupled receptor 88): (TS22, RNA in situ) PMID:14681479
- Baz2a: (TS28, RNA in situ) PMID:16602821
- Bclaf3: (TS28, RNA in situ) PMID:16602821
- Frzb: (TS22, RNA in situ) PMID:14681479
- Klc1: (TS28, RNA in situ) PMID:16602821
- Efna2: (TS28, RNA in situ) PMID:16602821
- Npy5r: (TS28, RNA in situ) PMID:16602821
- Ptprz1: (TS28, RNA in situ) PMID:16602821
- Col12a1: (TS24, immunohistochemistry) PMID:8334298
- Scrn1: (TS28, RNA in situ) PMID:16602821
- Lynx1: (TS28, RNA in situ) PMID:16602821
- Tnfrsf1a: (TS22, RNA in situ) PMID:34321999
- Gal: (TS28, RNA in situ) PMID:16602821
- Pdgfrb: (TS22, RNA in situ) PMID:34321999
- Col9a3: (TS28, RNA in situ) PMID:16602821
- Col13a1: (TS22, RNA in situ) PMID:34321999
- Enpp5: (TS28, RNA in situ) PMID:16602821
- Cacna1c (calcium channel, voltage-dependent, L type, alpha 1C subunit): (TS28, knock-in reporter)
- Malat1: (TS28, RNA in situ) PMID:16602821
- Tgfb2: (TS25, immunohistochemistry) PMID:1955457; (TS28, RNA in situ) PMID:16602821
- Trp53i11: (TS28, RNA in situ) PMID:15226823
- Hcrt: (TS28, RNA in situ) PMID:16602821
- Cacng3 (calcium channel, voltage-dependent, gamma subunit 3): (TS28, RNA in situ) PMID:16602821
- Casr: (TS28, RNA in situ) PMID:16602821
- Polr2l: (TS22, RNA in situ) PMID:14681479
- Asah1: (TS28, RNA in situ) PMID:16602821
- Ppp4r1: (TS28, RNA in situ) PMID:16602821
- Trim2: (TS28, RNA in situ) PMID:16602821
- Idh1: (TS22, RNA in situ) PMID:14681479
- Eif3c: (TS28, RNA in situ) PMID:16602821
- Rai1: (TS28, RNA in situ) PMID:16602821
- Gabpa: (TS22, RNA in situ) PMID:14681479
- Hif1a: (TS28, RNA in situ) PMID:16602821
- Mgp (matrix Gla protein): (TS22, RNA in situ) PMID:14681479
- Cdk4 (cyclin dependent kinase 4): (TS22, RNA in situ) PMID:14681479; (TS28, RNA in situ) PMID:16602821
- Epha2: (TS28, RNA in situ) PMID:16602821
- Dnmt3a: (TS28, RNA in situ) PMID:16602821
- Gng7: (TS28, RNA in situ) PMID:16602821
- Naip5: (TS28, RNA in situ) PMID:16602821
- Arx: (TS22, RNA in situ) PMID:14681479; (TS22, RNA in situ) PMID:17953485
- Ctnnd1: (TS28, RNA in situ) PMID:16602821
- Slc9a8: (TS22, RNA in situ) PMID:14681479
- Ccnl2: (TS22, RNA in situ) PMID:14681479
- Fgf14: (TS22, RNA in situ) PMID:17953485; (TS22, RNA in situ) PMID:14681479
- Gpc3: (TS22, RNA in situ) PMID:34321999
- Kcnip4: (TS28, RNA in situ) PMID:16602821
- Ckmt1: (TS22, RNA in situ) PMID:14681479; (TS28, RNA in situ) PMID:16602821
- Adora2b: (TS28, knock-in reporter) PMID:28238550; (TS28, RNA in situ) PMID:16602821
- Dapk1: (TS28, RNA in situ) PMID:16602821
- Wiz (widely-interspaced zinc finger motifs): (TS28, RNA in situ) PMID:16602821
- Ak3: (TS22, RNA in situ) PMID:14681479
- Ccnd3: (TS28, RNA in situ) PMID:16602821
- Mbd4: (TS28, RNA in situ) PMID:16602821
- Aff3: (TS28, RNA in situ) PMID:16602821
- Hopx: (TS21, immunohistochemistry) PMID:14516659; (TS23, immunohistochemistry) PMID:14516659
- Mfap2: (TS28, RNA in situ) PMID:16602821
- Aifm2: (TS28, RNA in situ) PMID:16602821
- Cnnm2: (TS28, RNA in situ) PMID:16602821
- Ddr1: (TS28, RNA in situ) PMID:16602821
- Irak4: (TS28, RNA in situ) PMID:16602821
- Nkx3-2: (TS28, RNA in situ) PMID:16602821; (TS22, RNA in situ) PMID:14681479
- Cep120: (TS28, RNA in situ) PMID:16602821
- Pfkfb4: (TS28, RNA in situ) PMID:16602821
- Pck2: (TS22, RNA in situ) PMID:14681479
- Ensa: (TS28, RNA in situ) PMID:16602821
- Trpv3: (TS28, RNA in situ) PMID:16602821
- H2bc4: (TS22, RNA in situ) PMID:14681479
- Adcy9: (TS22, RNA in situ) PMID:14681479
- Tle3: (TS22, RNA in situ) PMID:14681479
- Prps1: (TS28, RNA in situ) PMID:16602821
- Trpv4: (TS28, RNA in situ) PMID:16602821
- Tagln3: (TS28, RNA in situ) PMID:16602821
- Crb3: (TS28, RNA in situ) PMID:16602821
- Epha6: (TS28, RNA in situ) PMID:16602821
- Foxb2 (forkhead box B2): (TS22, RNA in situ) PMID:14681479
- Arfgef3: (TS28, RNA in situ) PMID:16602821
- Pld1: (TS22, RNA in situ) PMID:14681479
- Pnkd: (TS28, RNA in situ) PMID:16602821
- Ifi44: (TS28, RNA in situ) PMID:16602821
- Tec: (TS20, RNA in situ) PMID:9419413; (TS28, RNA in situ) PMID:16602821
- Irx2: (TS22, RNA in situ) PMID:14681479
- Rxrg: (TS22, RNA in situ) PMID:14681479
- Crebzf: (TS28, RNA in situ) PMID:16602821
- Ms4a1: (TS28, RNA in situ) PMID:16602821
- Plpp3: (TS22, RNA in situ) PMID:14681479
- Trim21: (TS28, RNA in situ) PMID:16602821
- Mapkbp1: (TS22, RNA in situ) PMID:14681479; (TS28, RNA in situ) PMID:16602821
- Vtn: (TS22, RNA in situ) PMID:34321999
- Zfp207: (TS28, RNA in situ) PMID:16602821
- Alms1: (TS28, RNA in situ) PMID:16602821
- Trim25: (TS22, RNA in situ) PMID:14681479
- Ccr5: (TS28, RNA in situ) PMID:16602821
- Bckdha: (TS22, RNA in situ) PMID:14681479
- Mbd2: (TS28, RNA in situ) PMID:16602821
- A2m: (TS28, RNA in situ) PMID:16602821
- Cthrc1: (TS22, RNA in situ) PMID:34321999
- Lifr: (TS22, RNA in situ) PMID:34321999
- Itga3: (TS22, RNA in situ) PMID:14681479; (TS28, RNA in situ) PMID:16602821
- Atp1a2: (TS24, RNA in situ) PMID:8203495; (TS22, RNA in situ) PMID:14681479; 2 more
- Nlrp3: (TS28, RNA in situ) PMID:16602821
- Ldb3: (TS22, RNA in situ) PMID:14681479
- Cflar (CASP8 and FADD-like apoptosis regulator): (TS28, RNA in situ) PMID:16602821; (TS22, RNA in situ) PMID:34321999
- F13a1: (TS22, RNA in situ) PMID:14681479
- Ppp1r9b (protein phosphatase 1, regulatory subunit 9B): (TS28, RNA in situ) PMID:16602821
- Colec12: (TS22, RNA in situ) PMID:34321999
- Habp4: (TS28, RNA in situ) PMID:16602821
- Map3k12: (TS22, RNA in situ) PMID:14681479
- Prox1: (TS28, RNA in situ) PMID:16602821
- Pcdh12: (TS28, RNA in situ) PMID:16602821
- Txnip: (TS22, RNA in situ) PMID:34321999; (TS22, RNA in situ) PMID:14681479
- Abcb8: (TS28, RNA in situ) PMID:16602821
- Stau2: (TS28, RNA in situ) PMID:16602821
- Cckbr (cholecystokinin B receptor): (TS28, RNA in situ) PMID:16602821
- Slc30a10: (TS28, RNA in situ) PMID:16602821
- Ccl4 (C-C motif chemokine ligand 4): (TS28, RNA in situ) PMID:16602821
- Astn1: (TS28, RNA in situ) PMID:16602821
- Cyp26a1: (TS22, RNA in situ) PMID:14681479
- Ppp1cc: (TS28, RNA in situ) PMID:16602821
- Rsrp1: (TS28, RNA in situ) PMID:16602821
- Adam12: (TS22, RNA in situ) PMID:34321999
- Avpr1b: (TS28, RNA in situ) PMID:16602821
- Prps2 (phosphoribosyl pyrophosphate synthetase 2): (TS28, RNA in situ) PMID:16602821
- Dgkq: (TS28, RNA in situ) PMID:16602821
- Defb11: (TS28, RNA in situ) PMID:16602821
- Bnc2: (TS27, knock-in reporter) PMID:26923665
- Ephb2: (TS22, RNA in situ) PMID:14681479; (TS28, RNA in situ) PMID:16602821
- Rian: (TS28, RNA in situ) PMID:16602821
- Or8b39: (TS28, RNA in situ) PMID:16602821
- Egfr: (TS28, RNA in situ) PMID:16602821; (TS22, RNA in situ) PMID:34321999
- Grk3: (TS28, RNA in situ) PMID:16602821
- Ncaph: (TS22, RNA in situ) PMID:34321999
- Mag: (TS28, RNA in situ) PMID:16602821
- Rnf11 (ring finger protein 11): (TS22, RNA in situ) PMID:14681479
- Elk4: (TS28, RNA in situ) PMID:16602821
- Kcnab3: (TS28, RNA in situ) PMID:16602821
- Cxcl9: (TS28, RNA in situ) PMID:16602821
- Prkca: (TS22, RNA in situ) PMID:14681479
- Eif2b4: (TS28, RNA in situ) PMID:16602821
- Cbfb: (TS22, RNA in situ) PMID:14681479
- Neurod6: (TS22, RNA in situ) PMID:14681479; (TS22, RNA in situ) PMID:17953485
- Vps13a: (TS28, RNA in situ) PMID:16602821
- Nos3: (TS22, RNA in situ) PMID:14681479
- Ankrd54: (TS28, RNA in situ) PMID:16602821
- Igf2 (insulin-like growth factor 2): (TS22, RNA in situ) PMID:14681479; (TS22, RNA in situ) PMID:34321999; 1 more
- Cdh5: (TS28, RNA in situ) PMID:16602821; (TS22, RNA in situ) PMID:34321999; 1 more
- Prkcz: (TS28, RNA in situ) PMID:16602821; (TS22, RNA in situ) PMID:14681479
- Strn: (TS28, RNA in situ) PMID:16602821
- E4f1 (E4F transcription factor 1): (TS22, RNA in situ) PMID:14681479
- Tspo: (TS28, RNA in situ) PMID:16602821
- Lif (leukemia inhibitory factor): (TS22, RT-PCR) PMID:29029363; (TS27, RT-PCR) PMID:29029363; 1 more
- Dppa3: (TS28, RNA in situ) PMID:16602821
- Becn1: (TS28, RNA in situ) PMID:16602821
- Ackr2: (TS28, RNA in situ) PMID:16602821
- Pfkm: (TS22, RNA in situ) PMID:14681479
- Ehhadh: (TS28, RNA in situ) PMID:16602821; (TS22, RNA in situ) PMID:14681479
- Met: (TS28, RNA in situ) PMID:16602821
- Prdx1: (TS22, RNA in situ) PMID:14681479
- Slc23a2: (TS28, RNA in situ) PMID:16602821
- Acsbg1: (TS28, RNA in situ) PMID:16602821
- Rpp25: (TS22, RNA in situ) PMID:14681479
- Melk: (TS22, RNA in situ) PMID:14681479
- Vdac1: (TS28, RNA in situ) PMID:16602821
- Tbc1d17: (TS28, RNA in situ) PMID:16602821
- Lrpap1: (TS28, RNA in situ) PMID:16602821
- Vash1: (TS22, RNA in situ) PMID:34321999
- Bmp6: (TS27, RNA in situ) PMID:2481605; (TS28, RNA in situ) PMID:16602821; 2 more
- Abcb6: (TS28, RNA in situ) PMID:16602821
- Zfp788: (TS22, RNA in situ) PMID:14681479
- Cxcl12: (TS28, RNA in situ) PMID:16602821; (TS27, RNA in situ) PMID:15661637; 3 more
- Cmklr1: (TS28, RNA in situ) PMID:16602821
- Hsd17b10 (hydroxysteroid (17-beta) dehydrogenase 10): (TS22, RNA in situ) PMID:14681479
- Mlst8 (MTOR associated protein, LST8 homolog (S. cerevisiae)): (TS28, RNA in situ) PMID:16602821
- Pdxdc1: (TS28, RNA in situ) PMID:16602821
- Psap: (TS22, RNA in situ) PMID:14681479
- Ctdsp2: (TS22, RNA in situ) PMID:34321999
- Asb5: (TS28, RNA in situ) PMID:16602821
- Cryge: (TS28, RNA in situ) PMID:16602821
- Acvrl1: (TS28, RNA in situ) PMID:16602821
- Ntm: (TS28, RNA in situ) PMID:16602821; (TS22, RNA in situ) PMID:14681479
- Baz1b: (TS28, RNA in situ) PMID:16602821
- Nhlrc2: (TS28, RNA in situ) PMID:16602821
- Kitl: (TS22, RNA in situ) PMID:14681479
- Hoxc5: (TS28, RNA in situ) PMID:16602821
- Farp1: (TS28, RNA in situ) PMID:16602821
- Msx1: (TS21, RNA in situ) PMID:14512019; (TS23, RNA in situ) PMID:14512019; 1 more
- Ets1: (TS22, RNA in situ) PMID:14681479; (TS22, RNA in situ) PMID:9130605
- Crkl (Crk like proto-oncogene, adaptor protein): (TS28, RNA in situ) PMID:16602821
- Hira: (TS28, RNA in situ) PMID:16602821
- Lrp6: (TS22, RNA in situ) PMID:14681479
- Dgcr8: (TS28, RNA in situ) PMID:16602821
- Pafah1b3: (TS28, RNA in situ) PMID:16602821
- Anxa5: (TS28, RNA in situ) PMID:16602821; (TS22, RNA in situ) PMID:34321999
- Snx5: (TS28, RNA in situ) PMID:16602821
- Cadm1: (TS28, RNA in situ) PMID:16602821
- Snhg8: (TS22, RNA in situ) PMID:14681479
- Hao2: (TS22, RNA in situ) PMID:14681479
- Atp1b3: (TS28, RNA in situ) PMID:16602821
- Bmp7: (TS25, RNA in situ) PMID:7560881; (TS23, RNA in situ) PMID:14512019; 9 more
- Eef1e1: (TS28, RNA in situ) PMID:16602821
- mt-Nd5: (TS28, RNA in situ) PMID:16602821
- Gypc (glycophorin C): (TS22, RNA in situ) PMID:34321999
- Rfx7: (TS22, RNA in situ) PMID:14681479
- Cpd: (TS22, RNA in situ) PMID:14681479
- Cat: (TS22, RNA in situ) PMID:14681479
- Slc25a3: (TS22, RNA in situ) PMID:14681479
- Rsu1: (TS22, RNA in situ) PMID:34321999
- Rexo1: (TS28, RNA in situ) PMID:16602821
- Sdcbp: (TS28, RNA in situ) PMID:16602821
- Hace1: (TS28, RNA in situ) PMID:16602821
- Pign: (TS28, RNA in situ) PMID:16602821
- Elmo3: (TS28, RNA in situ) PMID:16602821
- Ccdc163 (coiled-coil domain containing 163): (TS28, RNA in situ) PMID:16602821
- Rhoj: (TS22, RNA in situ) PMID:34321999; (TS28, RNA in situ) PMID:16602821
- Alx3: (TS22, RNA in situ) PMID:14681479; (TS22, RNA in situ) PMID:34321999
- Slc22a2: (TS22, RNA in situ) PMID:14681479
- Herc3: (TS28, RNA in situ) PMID:16602821
- Gp1bb: (TS28, RNA in situ) PMID:16602821
- Fbln5: (TS28, RNA in situ) PMID:16602821
- Sall4: (TS28, RNA in situ) PMID:16602821
- Icam2: (TS28, RNA in situ) PMID:16602821
- Plcb4: (TS22, RNA in situ) PMID:14681479
- Rgs8: (TS28, RNA in situ) PMID:16602821
- Igfbp2: (TS28, RNA in situ) PMID:16602821
- Entpd6: (TS22, RNA in situ) PMID:14681479
- Adora2a: (TS28, RNA in situ) PMID:16602821
- Krit1: (TS28, RNA in situ) PMID:16602821; (TS28, RNA in situ) PMID:12204286
- Syt13: (TS22, RNA in situ) PMID:14681479
- Stat5a: (TS28, RNA in situ) PMID:16602821
- Krt19: (TS28, RNA in situ) PMID:16602821
- Phlda1: (TS22, RNA in situ) PMID:34321999
- Gas1: (TS28, RNA in situ) PMID:16602821
- Ndufa13: (TS28, RNA in situ) PMID:16602821
- Fktn (fukutin): (TS28, RNA in situ) PMID:16602821
- Crk (Crk proto-oncogene, adaptor protein): (TS28, RNA in situ) PMID:16602821
- Camk4 (calcium/calmodulin-dependent protein kinase IV): (TS28, RNA in situ) PMID:16602821
- Fkbp2: (TS28, RNA in situ) PMID:16602821
- Dlx5: (TS22, RNA in situ) PMID:14681479; (TS28, RNA in situ) PMID:16602821
- Cxadr: (TS27, RNA in situ) PMID:10814828
- Kdm1b: (TS22, RNA in situ) PMID:14681479
- Glycam1: (TS28, RNA in situ) PMID:16602821
- Ppfia4: (TS28, RNA in situ) PMID:16602821
- Hcfc2: (TS28, RNA in situ) PMID:16602821
- Artn: (TS28, RNA in situ) PMID:16602821
- Tctn2: (TS28, RNA in situ) PMID:16602821
- Hnf1b: (TS22, RNA in situ) PMID:14681479
- Cdc42ep1: (TS28, RNA in situ) PMID:16602821
- Sstr4: (TS28, RNA in situ) PMID:16602821
- Akap12: (TS28, RNA in situ) PMID:16602821
- Vcan (versican): (TS28, RNA in situ) PMID:16602821
- Evx1: (TS28, RNA in situ) PMID:16602821
- Mdh1: (TS22, RNA in situ) PMID:14681479
- Creb3l4: (TS28, RNA in situ) PMID:16602821
- Dhrs3: (TS28, RNA in situ) PMID:16602821
- Ext2: (TS22, RNA in situ) PMID:14681479; (TS28, RNA in situ) PMID:16602821
- Epha8 (Eph receptor A8): (TS22, RNA in situ) PMID:14681479; (TS28, RNA in situ) PMID:16602821
- Rogdi: (TS28, RNA in situ) PMID:16602821
- Foxn1: (TS28, RNA in situ) PMID:16602821
- Slc1a3: (TS28, RNA in situ) PMID:16602821
- Apod (apolipoprotein D): (TS22, RNA in situ) PMID:34321999; (TS28, RNA in situ) PMID:16602821
- Tpp1: (TS28, RNA in situ) PMID:16602821
- Gsc2: (TS28, RNA in situ) PMID:16602821
- Phf3 (PHD finger protein 3): (TS28, RNA in situ) PMID:16602821
- Usp14: (TS28, RNA in situ) PMID:16602821
- Gcat: (TS22, RNA in situ) PMID:14681479
- Cxxc1 (CXXC finger protein 1): (TS28, RNA in situ) PMID:16602821
- Syngr3: (TS28, RNA in situ) PMID:16602821
- Emx2: (TS28, RNA in situ) PMID:16602821
- Esrrb: (TS22, RNA in situ) PMID:14681479
- St6galnac4: (TS22, RNA in situ) PMID:14681479
- Dock2: (TS28, RNA in situ) PMID:16602821
- Tspan7: (TS28, RNA in situ) PMID:16602821
- Flot1: (TS22, RNA in situ) PMID:14681479
- Ephb3: (TS28, RNA in situ) PMID:16602821
- Sox5: (TS22, RNA in situ) PMID:14681479
- Foxp2: (TS28, RNA in situ) PMID:16602821
- Lims1: (TS28, RNA in situ) PMID:16602821; (TS22, RNA in situ) PMID:34321999
- Homer1: (TS28, RNA in situ) PMID:16602821
- Ndfip2 (Nedd4 family interacting protein 2): (TS28, RNA in situ) PMID:16602821
- Rgs9: (TS28, RNA in situ) PMID:16602821
- Fxyd5: (TS22, RNA in situ) PMID:34321999
- Gdpd2 (glycerophosphodiester phosphodiesterase domain containing 2): (TS22, RNA in situ) PMID:34321999
- Calcb: (TS22, RNA in situ) PMID:14681479
- Atp7b: (TS22, RNA in situ) PMID:14681479
- Ssbp3: (TS28, RNA in situ) PMID:16602821
- Ctsc: (TS28, RNA in situ) PMID:16602821
- Aebp1: (TS22, RNA in situ) PMID:14681479; (TS22, RNA in situ) PMID:34321999
- Abcc9: (TS22, RNA in situ) PMID:14681479
- Gyg1: (TS22, RNA in situ) PMID:34321999
- Cysltr1: (TS28, RNA in situ) PMID:16602821
- Pltp: (TS22, RNA in situ) PMID:34321999
- Sec23a: (TS28, RNA in situ) PMID:16602821
- Baiap2 (brain-specific angiogenesis inhibitor 1-associated protein 2): (TS28, RNA in situ) PMID:16602821
- Ackr3: (TS28, RNA in situ) PMID:16602821
- Cap1: (TS28, RNA in situ) PMID:16602821
- Grin2a: (TS28, RNA in situ) PMID:16602821
- Spp1: (TS28, RNA in situ) PMID:16602821
- Sult1a1: (TS22, RNA in situ) PMID:14681479
- Kcnh5: (TS28, RNA in situ) PMID:16602821
- Man2b1: (TS22, RNA in situ) PMID:14681479
- E2f8: (TS28, RNA in situ) PMID:16602821
- Slc7a14: (TS28, RNA in situ) PMID:16602821
- Atp5pf: (TS22, RNA in situ) PMID:14681479
- H2-Aa: (TS28, RNA in situ) PMID:16602821
- Ddah2: (TS22, RNA in situ) PMID:14681479
- Slc16a3: (TS28, RNA in situ) PMID:16602821
- Wnt4: (TS22, RNA in situ) PMID:14681479; (TS22, RNA in situ) PMID:34321999
- Pax6: (TS28, RNA in situ) PMID:16602821
- Slc5a3: (TS22, RNA in situ) PMID:14681479
- Tph1: (TS28, RNA in situ) PMID:16602821
- Lamc1: (TS22, RNA in situ) PMID:14681479; (TS22, RNA in situ) PMID:34321999; 2 more
- Tube1: (TS28, RNA in situ) PMID:16602821
- Fbln1: (TS22, RNA in situ) PMID:34321999
- Rnpepl1: (TS28, RNA in situ) PMID:16602821
- Bdnf (brain derived neurotrophic factor): (TS28, RNA in situ) PMID:16602821
- Slc6a1: (TS22, RNA in situ) PMID:14681479; (TS22, RNA in situ) PMID:17953485
- Chrnb3: (TS28, RNA in situ) PMID:16602821
- Anxa6: (TS22, RNA in situ) PMID:34321999
- Ranbp3l: (TS22, RNA in situ) PMID:34321999
- Slc30a1: (TS22, RNA in situ) PMID:14681479
- Stra6: (TS28, RNA in situ) PMID:16602821; (TS28, RNA in situ) PMID:9203140; 1 more
- Hagh: (TS22, RNA in situ) PMID:14681479
- Prim2: (TS22, RNA in situ) PMID:14681479
- Lrrc4 (leucine rich repeat containing 4): (TS28, RNA in situ) PMID:16602821
- Ttc3 (tetratricopeptide repeat domain 3): (TS22, RNA in situ) PMID:14681479
- Dmrta2: (TS22, RNA in situ) PMID:14681479
- Adgre1: (TS21, immunohistochemistry) PMID:18430230
- Dock10: (TS28, RNA in situ) PMID:16602821
- Ptger4: (TS28, RNA in situ) PMID:16602821
- Dlx3: (TS28, RNA in situ) PMID:16602821
- Ophn1 (oligophrenin 1): (TS28, RNA in situ) PMID:16602821
- Syp: (TS28, RNA in situ) PMID:16602821
- Agbl1: (TS28, RNA in situ) PMID:16602821
- Ap2b1: (TS22, RNA in situ) PMID:14681479
- Insm2: (TS28, RNA in situ) PMID:16602821
- Vcam1: (TS28, RNA in situ) PMID:16602821
- Ncf1: (TS22, RNA in situ) PMID:14681479
- Gstm7: (TS28, RNA in situ) PMID:16602821
- Fcer1g: (TS28, RNA in situ) PMID:16602821
- Cdc42ep4: (TS28, RNA in situ) PMID:16602821
- Dpf2: (TS22, RNA in situ) PMID:14681479
- Man1a: (TS22, RNA in situ) PMID:14681479
- BC005537: (TS28, RNA in situ) PMID:16602821
- Rubcn: (TS28, RNA in situ) PMID:16602821
- Nudt9: (TS28, RNA in situ) PMID:16602821
- Bbc3: (TS28, RNA in situ) PMID:16602821
- Ccl7: (TS28, RNA in situ) PMID:16602821
- 4833439L19Rik: (TS28, RNA in situ) PMID:16602821
- Tnni3: (TS22, RNA in situ) PMID:14681479
- Nanos1: (TS28, RNA in situ) PMID:16602821
- Cbln4: (TS28, RNA in situ) PMID:16602821
- Ikzf4: (TS28, RNA in situ) PMID:16602821
- Sin3a: (TS28, RNA in situ) PMID:16602821
- Got2: (TS22, RNA in situ) PMID:14681479
- Msra: (TS22, RNA in situ) PMID:14681479
- Ercc5: (TS28, RNA in situ) PMID:16602821
- Tenm1: (TS22, RNA in situ) PMID:14681479
- Sirpa: (TS28, RNA in situ) PMID:16602821
- Cdk5rap2: (TS28, RNA in situ) PMID:16602821
- Ccrl2: (TS28, RNA in situ) PMID:16602821
- Dusp3: (TS28, RNA in situ) PMID:16602821
- Elmo2: (TS28, RNA in situ) PMID:16602821
- Lancl1: (TS22, RNA in situ) PMID:14681479
- Emp1: (TS22, RNA in situ) PMID:34321999
- Thbd: (TS20, immunohistochemistry) PMID:28306049
- Zc3hav1: (TS22, RNA in situ) PMID:34321999
- Ca2: (TS22, RNA in situ) PMID:14681479
- Mrpl49: (TS28, RNA in situ) PMID:16602821
- Arhgap44: (TS28, RNA in situ) PMID:16602821
- Cd38: (TS22, RNA in situ) PMID:14681479
- Trib1: (TS28, RNA in situ) PMID:16602821
- Lpar1: (TS28, RNA in situ) PMID:16602821; (TS22, RNA in situ) PMID:34321999
- Uso1: (TS28, RNA in situ) PMID:16602821
- Jarid2: (TS22, RNA in situ) PMID:14681479
- Ddr2: (TS28, RNA in situ) PMID:16602821
- Btg3: (TS28, RNA in situ) PMID:16602821; (TS22, RNA in situ) PMID:14681479
- Spry4: (TS22, RNA in situ) PMID:34321999
- Gpam: (TS22, RNA in situ) PMID:14681479
- Elavl2: (TS28, RNA in situ) PMID:16602821
- Lamc2: (TS22, RT-PCR) PMID:23472759
- Camk2b: (TS28, RNA in situ) PMID:16602821
- Islr2 (immunoglobulin superfamily containing leucine-rich repeat 2): (TS22, RNA in situ) PMID:14681479
- Hdac1: (TS28, RNA in situ) PMID:16602821
- Chrm1: (TS28, RNA in situ) PMID:16602821
- Grik5: (TS28, knock-in reporter)
- S100a10: (TS28, RNA in situ) PMID:16602821; (TS22, RNA in situ) PMID:14681479; 1 more
- Azi2: (TS28, RNA in situ) PMID:16602821
- Atg5: (TS28, RNA in situ) PMID:16602821
- Myo1b: (TS28, RNA in situ) PMID:16602821
- Foxo3: (TS28, RNA in situ) PMID:16602821
- Tmem176b: (TS22, RNA in situ) PMID:14681479
- Wnt11: (TS22, RNA in situ) PMID:14681479
- Scrt2: (TS28, RNA in situ) PMID:16602821
- Polr1e: (TS22, RNA in situ) PMID:14681479
- Ttc28: (TS28, RNA in situ) PMID:16602821
- Sema7a: (TS22, RNA in situ) PMID:14681479; (TS28, RNA in situ) PMID:16602821
- Bmp15: (TS28, RNA in situ) PMID:16602821
- Sema5a: (TS28, RNA in situ) PMID:16602821; (TS28, knock-in reporter)
- Sprr2a1: (TS28, RNA in situ) PMID:16602821
- Thsd7a: (TS28, RNA in situ) PMID:16602821
- Aff4 (AF4/FMR2 family, member 4): (TS22, RNA in situ) PMID:14681479
- Cd200r1: (TS28, RNA in situ) PMID:16602821
- Plxnb1: (TS22, RNA in situ) PMID:14681479
- Nectin3: (TS28, RNA in situ) PMID:16602821
- Lrrc32: (TS22, RNA in situ) PMID:8840187
- Fem1c: (TS28, RNA in situ) PMID:16602821
- Mapk3: (TS22, RNA in situ) PMID:14681479
- Zfp704: (TS28, RNA in situ) PMID:16602821
- Ndrg2: (TS22, RNA in situ) PMID:14681479
- Pdpk1: (TS28, RNA in situ) PMID:16602821
- Dusp14: (TS28, RNA in situ) PMID:16602821; (TS22, RNA in situ) PMID:14681479
- Sstr1: (TS28, RNA in situ) PMID:16602821
- Slc22a6: (TS28, knock-in reporter)
- Sfrp1: (TS28, RNA in situ) PMID:16602821
- Psma6: (TS28, RNA in situ) PMID:16602821
- Pnoc: (TS28, RNA in situ) PMID:16602821
- Itm2b: (TS28, RNA in situ) PMID:16602821
- Mobp: (TS28, RNA in situ) PMID:16602821
- Apoe: (TS28, RNA in situ) PMID:16602821; (TS22, RNA in situ) PMID:14681479
- Cnr2: (TS28, RNA in situ) PMID:16602821
- Osbpl1a (oxysterol binding protein-like 1A): (TS28, RNA in situ) PMID:16602821
- Lcat: (TS22, RNA in situ) PMID:14681479
- Bmp1: (TS28, RNA in situ) PMID:16602821
- Vps26c: (TS22, RNA in situ) PMID:14681479
- Tie1: (TS20, RNA in situ) PMID:7647376
- Rps27: (TS28, RNA in situ) PMID:16602821
- Crat: (TS22, RNA in situ) PMID:14681479
- Lpar3: (TS28, RNA in situ) PMID:16602821
- Slc39a1: (TS22, RNA in situ) PMID:14681479
- Foxp4: (TS28, RNA in situ) PMID:16602821
- Acadvl: (TS22, RNA in situ) PMID:14681479
- Mageh1: (TS22, RNA in situ) PMID:14681479
- Jag1: (TS28, RNA in situ) PMID:16602821
- Aup1: (TS28, RNA in situ) PMID:16602821
- Foxd2 (forkhead box D2): (TS22, RNA in situ) PMID:14681479
- Adrb3: (TS28, RNA in situ) PMID:16602821
- Pla2g4c: (TS28, RNA in situ) PMID:16602821
- Gnpat: (TS22, RNA in situ) PMID:14681479
- Cyp19a1: (TS28, RNA in situ) PMID:16602821
- Apba2 (amyloid beta precursor protein binding family A member 2): (TS22, RNA in situ) PMID:14681479
- Uncx: (TS28, RNA in situ) PMID:16602821; (TS22, RNA in situ) PMID:14681479
- Gpx8: (TS22, RNA in situ) PMID:14681479
- Ccr6: (TS28, RNA in situ) PMID:16602821
- Map3k14: (TS22, RNA in situ) PMID:14681479
- Dvl1: (TS28, RNA in situ) PMID:16602821
- Grm1: (TS28, RNA in situ) PMID:16602821
- Gpi1: (TS22, RNA in situ) PMID:14681479
- Adcy7: (TS22, RNA in situ) PMID:14681479
- Camk2g (calcium/calmodulin-dependent protein kinase II gamma): (TS22, RNA in situ) PMID:14681479; (TS28, RNA in situ) PMID:16602821
- Thbs1: (TS27, RNA in situ) PMID:8400410; (TS20, RNA in situ) PMID:8400410; 2 more
- Gmppa: (TS28, RNA in situ) PMID:16602821
- Il6st: (TS22, RNA in situ) PMID:34321999
- Chd7: (TS28, RNA in situ) PMID:16602821
- Sox17: (TS28, RNA in situ) PMID:16602821
- Per2: (TS28, RNA in situ) PMID:16602821
- Axl: (TS22, RNA in situ) PMID:34321999; (TS28, RNA in situ) PMID:16602821
- Cacng5: (TS28, RNA in situ) PMID:16602821
- Zer1: (TS28, RNA in situ) PMID:16602821
- Aldh2: (TS22, RNA in situ) PMID:14681479
- Cnot6: (TS22, RNA in situ) PMID:14681479
- Myb: (TS28, RNA in situ) PMID:16602821
- Pnrc1: (TS22, RNA in situ) PMID:14681479
- Srrm1: (TS28, RNA in situ) PMID:16602821
- Lrrn3: (TS28, RNA in situ) PMID:16602821
- Sdha: (TS22, RNA in situ) PMID:14681479
- Plat: (TS22, RNA in situ) PMID:34321999; (TS28, RNA in situ) PMID:8801257
- Nnat: (TS28, RNA in situ) PMID:16602821
- 2410002F23Rik: (TS28, RNA in situ) PMID:16602821
- Mpc1: (TS28, RNA in situ) PMID:16602821
- Prrx2: (TS22, RNA in situ) PMID:14681479
- Kcnj9: (TS28, RNA in situ) PMID:16602821
- Flt3l: (TS28, RNA in situ) PMID:16602821
- Cdh22: (TS28, RNA in situ) PMID:16602821
- Snrpe: (TS28, RNA in situ) PMID:16602821
- Cxcl1: (TS28, RNA in situ) PMID:16602821
- Tmed10: (TS22, RNA in situ) PMID:34321999
- Grin2b: (TS28, RNA in situ) PMID:16602821
- Hlf: (TS22, RNA in situ) PMID:14681479
- Spc25: (TS22, RNA in situ) PMID:34321999
- Cyp26b1: (TS28, RNA in situ) PMID:11744378; (TS22, RNA in situ) PMID:14681479
- S100a16: (TS22, RNA in situ) PMID:34321999
- Rcsd1: (TS22, RNA in situ) PMID:34321999
- Adrb2: (TS28, RNA in situ) PMID:16602821
- Dmbt1: (TS28, RNA in situ) PMID:16602821
- Cyfip2: (TS28, RNA in situ) PMID:16602821
- Col5a2 (collagen, type V, alpha 2): (TS22, RNA in situ) PMID:34321999
- Srsf1: (TS28, RNA in situ) PMID:16602821
- Capg (capping actin protein, gelsolin like): (TS28, RNA in situ) PMID:16602821
- Acsl1: (TS22, RNA in situ) PMID:14681479
- Tgfbi: (TS28, RNA in situ) PMID:16602821; (TS22, RNA in situ) PMID:15907457
- Casp6: (TS28, RNA in situ) PMID:16602821
- Cdr2: (TS28, RNA in situ) PMID:16602821
- Gpx7: (TS22, RNA in situ) PMID:14681479
- Emilin1: (TS22, RNA in situ) PMID:34321999
- Ywhaz: (TS28, RNA in situ) PMID:16602821
- Bbs7: (TS28, RNA in situ) PMID:16602821
- Agtpbp1: (TS28, RNA in situ) PMID:16602821
- Med26 (mediator complex subunit 26): (TS28, RNA in situ) PMID:16602821
- Erdr1y: (TS28, RNA in situ) PMID:16602821
- Cxcl13: (TS27, RNA in situ) PMID:29507409; (TS28, RNA in situ) PMID:16602821
- Nck2: (TS28, RNA in situ) PMID:16602821
- Frat2: (TS22, RNA in situ) PMID:14681479
- Grk5: (TS28, knock-in reporter)

Further genes annotated to more specific terms (149):
Abca1, Abca9, Abhd1, Adhfe1, Agrn, Aimp1, Akap6, Aldh1a1, Ambp, Angptl2, Ano6, Anxa3, Anxa7, Bcl2l10, Best1, Brme1, Ccdc80, Ccdc85c, Ccn4, Cd82, Col15a1, Col23a1, Col4a5, Col4a6, Cped1,
Crabp2, Crispld1, Cxcl16, Cxcr2, Dag1, Draxin, Drc8, Ebf3, Edn1, Eogt, Epc1, Esyt1, Exoc3l, Fabp7, Fasl, Fat2, Fbln2, Fbxw24, Flot2, Foxf1, Frem1, Gad1, Gad2, Gbp9, Gpx4,
Grn, H1f10, Hmox1, Hspg2, Igf2r, Inka1, Itga11, Itgb5, Itgbl1, Itih2, Jcad, Kcnk5, Kif1c, Kmt2d, Lhfpl6, Loxl3, Lpar4, Lpar6, Lrp1, M6pr, Matn2, Mbp, Mir199a-1, Mir199a-2, Mir199b,
Mmrn1, Mrc2, Msx2, Mtss2, Natd1, Ndrg1, Nedd4, Nell1, Nhlh1, Nid2, Ninj1, Nppc, Nrg1, Odr4, Oprk1, Osr1, Pam16, Paral1, Pdgfc, Piezo1, Pik3ip1, Prcp, Prdx6, Ptpru, Qki,
Rab13, Rab3c, Rarb, Rassf2, Rgmb, Ric8a, Sema6a, Serpinb1b, Sh3pxd2a, Sh3tc1, Six1, Slc13a4, Slc16a9, Slc2a1, Slc35f2, Slc38a2, Slc38a3, Slc38a5, Slc39a10, Slc39a8, Slc3a2, Slc43a2, Slc6a20b, Slc6a6, Slc7a1,
Slc7a11, Slco2b1, Smoc1, Sned1, Synm, Tfrc, Tgfb3, Thbs2, Thbs4, Tjp1, Tmem132c, Tmsb4x, Tnfrsf21, Tnn, Trmt1l, Ttyh2, Unc45a, Unc5b, Usp22, Vegfa, Vwf, Wfdc1, Yap1, Zfp354c
